# sequence-specific DNA binding

Organism: Candidozyma auris
Source: Gene Ontology annotations
Aspect: molecular function
Evidence codes: IEA electronic annotation

Binding to DNA of a specific nucleotide composition, e.g. GC-rich DNA binding, or with a specific sequence motif or type of DNA e.g. promotor binding or rDNA binding.

Genes annotated directly: enables, IEA (50):
B9J08_000062, B9J08_000341, B9J08_000967, B9J08_001120, B9J08_001300, B9J08_001717, B9J08_002529, B9J08_003546, B9J08_003579, B9J08_004310, B9J08_004355, B9J08_005483, CJI97_000068, CJI97_000341, CJI97_000662, CJI97_000986, CJI97_001012, CJI97_001305, CJI97_001336, CJI97_001486, CJI97_001587, CJI97_001869, CJI97_002019, CJI97_002069, CJI97_002074,
CJI97_002378, CJI97_002487, CJI97_002916, CJI97_002937, CJI97_003041, CJI97_003147, CJI97_003304, CJI97_003355, CJI97_003619, CJI97_003652, CJI97_004334, CJI97_004372, CJI97_004397, CJI97_004418, CJI97_004521, CJI97_004582, CJI97_004628, CJI97_004630, CJI97_004657, CJI97_004783, CJI97_005071, CJI97_005283, CJI97_005382, CJI97_005427, CJI97_005566

Further genes annotated to more specific terms (16):
- B9J08_003278
- B9J08_000762
- B9J08_004432
- CJI97_004364
- B9J08_003242
- B9J08_001236
- B9J08_004661
- CJI97_000880
- B9J08_005119
- B9J08_005515
- B9J08_001354
- B9J08_003664
- CJI97_004015
- B9J08_002912
- B9J08_004302
- B9J08_000862

Identifier: GO:0043565
Synonyms: sequence specific DNA binding
Parent terms: is a DNA binding
Child terms with annotated genes: telomeric repeat DNA binding (7); sequence-specific single stranded DNA binding (3); sequence-specific double-stranded DNA binding (10)
